Organism: Gallus gallus
Source: Gene Ontology annotations
Aspect: molecular function
Evidence codes: IEA electronic annotation

Genes annotated directly (1):
- RAPGEF2 (Rap guanine nucleotide exchange factor 2): enables, IEA

GO term: beta-1 adrenergic receptor binding
Binding to a beta-1 adrenergic receptor.
Identifier: GO:0031697
Parent terms: is a adrenergic receptor binding
